Organism: Xenopus laevis
Source: Alliance of Genome Resources disease annotations
Evidence codes: IEA electronic annotation

Associated genes (2):
- flnc.L (filamin C L homeolog): implicated via orthology, IEA based on FLNC (Hsa)
- flnc.S (filamin C S homeolog): implicated via orthology, IEA based on FLNC (Hsa)

Disease: myofibrillar myopathy 5
A myofibrillar myopathy that has material basis in heterozygous mutation in the FLNC gene on chromosome 7q32.
Identifier: DOID:0080096
Synonyms: filamin C-related myofibrillar myopathy; filaminopathy; filaminopathy, autosomal dominant; MFM5; MFM, filamin C-related
Parent terms: is a autosomal dominant disease; is a myofibrillar myopathy
